# carbohydrate transport

Organism: Sus scrofa
Source: Gene Ontology annotations
Aspect: biological process
Evidence codes: IBA biological aspect of ancestor; IEA electronic annotation

The directed movement of carbohydrate into, out of or within a cell, or between cells, by means of some agent such as a transporter or pore. Carbohydrates are a group of organic compounds based of the general formula Cx(H2O)y.

Genes annotated directly (4):
- MFSD12 (major facilitator superfamily domain containing 12): involved in, IEA
- MFSD2A (MFSD2 lysolipid transporter A, lysophospholipid): involved in, IEA
- MFSD2B (MFSD2 lysolipid transporter B, sphingolipid): involved in, IEA
- SLC50A1 (solute carrier family 50 member 1): involved in, IBA

Further genes annotated to more specific terms (36):
AQP1, AQP11, AQP2, AQP3, FDFT1, LOC102159834, SLC23A1, SLC23A2, SLC26A7, SLC27A1, SLC27A4, SLC2A1, SLC2A10, SLC2A11, SLC2A12, SLC2A2, SLC2A3, SLC2A4, SLC2A5, SLC2A7, SLC2A8, SLC2A9, SLC45A1, SLC45A2, SLC45A3,
SLC45A4, SLC5A1, SLC5A10, SLC5A11, SLC5A2, SLC5A3, SLC5A4, SLC5A9, TMEM144, TRARG1, ZDHHC7

Identifier: GO:0008643
Parent terms: is a transport
Child terms with annotated genes: oligosaccharide transport (4); carbohydrate transmembrane transport (35)
